Irritability, Ctcae
Homo sapiens, Harmonizome dataset DisGeNET Gene-Phenotype Associations

Link: https://www.disgenet.org/browser/0/1/0/C4552810
Set type: phenotype
Association: gene-phenotype associations curated from genetic association studies
Measurement: genetic association by data aggregation from genome-wide association and other genetic association studies

Genes (139):
- JPH3 (junctophilin 3)
- CLN8 (CLN8 transmembrane ER and ERGIC protein)
- ASS1 (argininosuccinate synthase 1)
- TMEM106B (transmembrane protein 106B)
- VCP (valosin containing protein)
- MT-ATP6 (mitochondrially encoded ATP synthase 6)
- HLA-B (major histocompatibility complex, class I, B)
- GYS2 (glycogen synthase 2)
- PRRT2 (proline rich transmembrane protein 2)
- ST3GAL3 (ST3 beta-galactoside alpha-2,3-sialyltransferase 3)
- TYROBP (transmembrane immune signaling adaptor TYROBP)
- CLP1 (cleavage factor polyribonucleotide kinase subunit 1)
- BMPR1A (bone morphogenetic protein receptor type 1A)
- ASAH1 (N-acylsphingosine amidohydrolase 1)
- UBA5 (ubiquitin like modifier activating enzyme 5)
- CPS1 (carbamoyl-phosphate synthase 1)
- TRPV4 (transient receptor potential cation channel subfamily V member 4)
- QDPR (quinoid dihydropteridine reductase)
- MSH6 (mutS homolog 6)
- SLC19A3 (solute carrier family 19 member 3)
- MECP2 (methyl-CpG binding protein 2)
- PHGDH (phosphoglycerate dehydrogenase)
- MLH3 (mutL homolog 3)
- OTC (ornithine transcarbamylase)
- VPS53 (VPS53 subunit of GARP complex)
- IL23R (interleukin 23 receptor)
- DNMT1 (DNA methyltransferase 1)
- PPT1 (palmitoyl-protein thioesterase 1)
- SEMA4A (semaphorin 4A)
- CHMP2B (charged multivesicular body protein 2B)
- HTT (huntingtin)
- SDHA (succinate dehydrogenase complex flavoprotein subunit A)
- SLC25A20 (solute carrier family 25 member 20)
- MEFV (MEFV innate immunity regulator, pyrin)
- AVPR2 (arginine vasopressin receptor 2)
- FOXG1 (forkhead box G1)
- SLC25A13 (solute carrier family 25 member 13)
- CCR1 (C-C motif chemokine receptor 1)
- RPS20 (ribosomal protein S20)
- STAT4 (signal transducer and activator of transcription 4)
- SLC1A2 (solute carrier family 1 member 2)
- TH (tyrosine hydroxylase)
- SMARCB1 (SWI/SNF related BAF chromatin remodeling complex subunit B1)
- VDR (vitamin D receptor)
- GCSH (glycine cleavage system protein H)
- SDHB (succinate dehydrogenase complex iron sulfur subunit B)
- SLC39A4 (solute carrier family 39 member 4)
- ITPA (inosine triphosphatase)
- CYP2R1 (cytochrome P450 family 2 subfamily R member 1)
- TGFBR2 (transforming growth factor beta receptor 2)
- AVP (arginine vasopressin)
- TBC1D24 (TBC1 domain family member 24)
- HIBCH (3-hydroxyisobutyryl-CoA hydrolase)
- GLDC (glycine decarboxylase)
- SLC16A2 (solute carrier family 16 member 2)
- SLC25A19 (solute carrier family 25 member 19)
- TREX1 (three prime repair exonuclease 1)
- ABCC8 (ATP binding cassette subfamily C member 8)
- FAS (Fas cell surface death receptor)
- HLA-DQB1 (major histocompatibility complex, class II, DQ beta 1)
- NDUFS1 (NADH:ubiquinone oxidoreductase core subunit S1)
- ATP5F1A (ATP synthase F1 subunit alpha)
- SDHAF1 (succinate dehydrogenase complex assembly factor 1)
- ERAP1 (endoplasmic reticulum aminopeptidase 1)
- NAXD (NAD(P)HX dehydratase)
- SLC6A3 (solute carrier family 6 member 3)
- IBA57 (iron-sulfur cluster assembly factor IBA57)
- CPOX (coproporphyrinogen oxidase)
- PANK2 (pantothenate kinase 2)
- NSDHL (NAD(P) dependent 3-beta-hydroxysteroid dehydrogenase NSDHL)
- PAH (phenylalanine hydroxylase)
- SEPSECS (Sep (O-phosphoserine) tRNA:Sec (selenocysteine) tRNA synthase)
- GCH1 (GTP cyclohydrolase 1)
- ARG1 (arginase 1)
- AQP2 (aquaporin 2)
- NHLRC2 (NHL repeat containing 2)
- GNAS (GNAS complex locus)
- PIK3CA (phosphatidylinositol-4,5-bisphosphate 3-kinase catalytic subunit alpha)
- PMS1 (PMS1 homolog 1, mismatch repair system component)
- SLC46A1 (solute carrier family 46 member 1)
- IL12A (interleukin 12A)
- TREM2 (triggering receptor expressed on myeloid cells 2)
- HLCS (holocarboxylase synthetase)
- PMS2 (PMS1 homolog 2, mismatch repair system component)
- SAMHD1 (SAM and HD domain containing deoxynucleoside triphosphate triphosphohydrolase 1)
- SLC2A1 (solute carrier family 2 member 1)
- CYP27B1 (cytochrome P450 family 27 subfamily B member 1)
- ST3GAL5 (ST3 beta-galactoside alpha-2,3-sialyltransferase 5)
- C9orf72 (C9orf72-SMCR8 complex subunit)
- AMT (aminomethyltransferase)
- STX16 (syntaxin 16)
- GCDH (glutaryl-CoA dehydrogenase)
- MSH2 (mutS homolog 2)
- GRN (granulin precursor)
- AIFM1 (apoptosis inducing factor mitochondria associated 1)
- SLC1A4 (solute carrier family 1 member 4)
- C4A (complement C4A (Chido/Rodgers blood group))
- ADAR (adenosine deaminase RNA specific)
- ALPL (alkaline phosphatase, biomineralization associated)
- KRAS (KRas proto-oncogene, GTPase)
- EHMT1 (euchromatic histone lysine methyltransferase 1)
- GLRX5 (glutaredoxin 5)
- KLRC4 (killer cell lectin like receptor C4)
- RNASEH2C (ribonuclease H2 subunit C)
- TP53 (tumor protein p53)
- UBAC2 (UBA domain containing 2)
- PSEN1 (presenilin 1)
- RNASEH2B (ribonuclease H2 subunit B)
- PRNP (prion protein (Kanno blood group))
- TCN2 (transcobalamin 2)
- HSPG2 (heparan sulfate proteoglycan 2)
- RNASEH2A (ribonuclease H2 subunit A)
- FAN1 (FANCD2 and FANCI associated nuclease 1)
- DDC (dopa decarboxylase)
- IL10 (interleukin 10)
- COG4 (component of oligomeric golgi complex 4)
- FBP1 (fructose-bisphosphatase 1)
- SDHD (succinate dehydrogenase complex subunit D)
- PTS (6-pyruvoyltetrahydropterin synthase)
- CPLX1 (complexin 1)
- IFIH1 (interferon induced with helicase C domain 1)
- TK2 (thymidine kinase 2)
- SLC25A1 (solute carrier family 25 member 1)
- NDUFAF4 (NADH:ubiquinone oxidoreductase complex assembly factor 4)
- NDP (norrin cystine knot growth factor NDP)
- SUCLA2 (succinate-CoA ligase ADP-forming subunit beta)
- MAPT (microtubule associated protein tau)
- SQSTM1 (sequestosome 1)
- ASL (argininosuccinate lyase)
- PRF1 (perforin 1)
- GRIA4 (glutamate ionotropic receptor AMPA type subunit 4)
- ACOX1 (acyl-CoA oxidase 1)
- CACNA1A (calcium voltage-gated channel subunit alpha1 A)
- TMEM237 (transmembrane protein 237)
- NACC1 (nucleus accumbens associated 1)
- EPCAM (epithelial cell adhesion molecule)
- MLH1 (mutL homolog 1)
- NTRK1 (neurotrophic receptor tyrosine kinase 1)
- TLR4 (toll like receptor 4)
